Organism: Drosophila melanogaster
Source: Gene Ontology annotations
Aspect: biological process
Evidence codes: IBA biological aspect of ancestor

Genes annotated directly (2):
- Rrp6 (Rrp6): involved in, IBA
- Zcchc7 (Zinc finger CCHC-type containing 7): involved in, IBA

GO term: nuclear polyadenylation-dependent snoRNA catabolic process
The chemical reactions and pathways occurring in the nucleus and resulting in the breakdown of a small nucleolar RNA (snoRNA) molecule, initiated by the enzymatic addition of a sequence of adenylyl residues (polyadenylation) at the 3' end the target snoRNA.
Identifier: GO:0071036
Parent terms: is a sno(s)RNA catabolic process; is a nuclear RNA surveillance
